Organism: Homo sapiens
Source: Enrichr library Rummagene kinases
Set type: gene sets mined from supplementary tables of open-access papers
Resource: https://rummagene.com/

Genes (11):
ERBB3 ESR1 FBXW7 FGFR1 FGFR2 FGFR3 FLT3 GATA1 GNA11 GNAQ GNAS

Gene set: PMC7003348-12885 2020 6597 MOESM4 ESM.docx-0-ERBB2 ERBB2
Study: PMC7003348
